skeletal muscle fiber necrosis
Mus musculus (genes given as human orthologs), Harmonizome dataset MPO Gene-Phenotype Associations

morphological changes resulting from pathological death of skeletal muscle fiber tissue; usually due to irreversible damage (Mammalian Phenotype Ontology, MP_0009414)

Link: http://www.informatics.jax.org/searches/Phat.cgi?id=MP:0009414
Set type: phenotype
Association: gene-phenotype associations from phenotyping studies of knockout mice
Measurement: association by various assays depending on phenotype

Genes (16):
CAV3, CRYAB, DES, DMD, DYSF, FKRP, LAMA2, LARGE1, MAML1, PFKM, PLEC, SCYL1, SGCB, SLC8A3, TTN, VCP
